Organism: Schizosaccharomyces pombe
Source: Gene Ontology annotations
Aspect: biological process
Evidence codes: EXP inferred from experiment; IBA biological aspect of ancestor; IC inferred by curator; IDA direct assay; IEA electronic annotation; IMP mutant phenotype; ISS sequence or structural similarity; NAS non-traceable author statement; TAS traceable author statement

Genes annotated directly (18):
- shf1 (histone H2B-K119 ubiquitin ligase complex (HULC) subunit Shf1): involved in, TAS PMID:17363370
- rtt106 (histone H3.3 H4 heterotetramer chaperone Rtt106): involved in, ISS
- rhp6 (ubiquitin-conjugating enzyme E2 2): involved in, TAS PMID:17363370
- spt4 (DSIF transcription elongation factor complex subunit Spt4): involved in, IEA
- hrp1 (CENP-A chaperone, CHD family Hrp1): involved in, TAS PMID:33846633
- brl2 (histone H2B-K119 ubiquitin ligase complex (HULC) subunit, ubiquitin-protein ligase E3 Brl2): involved in, TAS PMID:17363370
- spt16 (histone H2A-H2B chaperone, FACT complex subunit Spt16): involved in, IC; IBA
- nap1 (histone H2A-H2B chaperone Nap1): involved in, TAS PMID:28053344
- brl1 (histone H2B-K119 ubiquitin ligase complex (HULC) subunit, ubiquitin-protein ligase E3 Brl1): involved in, TAS PMID:17363370
- spt2 (histone H3-H4 chaperone Spt2): involved in, NAS
- fft3 (protein Fft3): involved in, IMP PMID:28218250
- abo1 (ATPase histone chaperone Abo1): involved in, IDA PMID:26582768
- slm9 (histone H3.3-H4 chaperone, HIR complex WD repeat subunit Hip2): involved in, IC
- spt6 (transcription elongation factor Spt6): involved in, IMP PMID:23851719; IMP PMID:24100010; IEA
- hip1 (histone chaperone Hip1): involved in, IC
- pob3 (histone H2A-H2B chaperone, FACT complex subunit Pob3): involved in, TAS PMID:33846633
- hip3 (histone chaperone Hip3): involved in, IC
- set2 (histone lysine H3-K36 methyltransferase Set2): involved in, EXP PMID:16087749

GO term: transcription elongation-coupled chromatin remodeling
A chromatin remodeling process that reestablishes the chromatin structure following the passage of RNA polymerase II during transcription elongation, thus preventing cryptic transcription initiation.
Identifier: GO:0140673
Synonyms: co-transcriptional chromatin reassembly; euchromatin maintenance during transcription elongation; maintenance of chromatin integrity during transcription elongation by RNAPII; maintenance of transcriptionally active chromatin during transcription elongation; transcription elongation coupled chromatin remodeling; transcriptional elongation-coupled chromatin remodeling
Parent terms: is a chromatin remodeling; part of transcription elongation by RNA polymerase II
